epilepsy, progressive myoclonic, 11
Homo sapiens, GenCC gene-disease validity submissions

Identifier: MONDO:0030034

Genes (1):
- SEMA6B (semaphorin 6B): moderate (autosomal dominant, Ambry Genetics); strong (autosomal dominant, Ambry Genetics); strong (autosomal dominant, Labcorp Genetics (formerly Invitae)) PMID:32169168 PMID:35604360; moderate (autosomal dominant, G2P) PMID:32169168 PMID:33798445
